Transcription factor: TEF (TEF transcription factor, PAR bZIP family member)
Species: Homo sapiens
Database: ChEA3 tissue library, osteoblast
Content: genes co-expressed with the factor in samples of this tissue

Co-expressed genes (300):
PER2, PER3, CRY2, NR1D2, CIART, FAM20B, ARHGAP32, SOCS6, TMX4, KANSL3, GLIPR1L1, TBC1D5, SIK3, EGFR, SOWAHC, MMRN2, PTPRG, RUFY3, ZNF736, CACNA1C, ULK2, DBP, SNX29, MAP3K2, SLC30A1,
ADCY9, ZNF441, DSTYK, NCOA2, ERMAP, ZFYVE9, CLIP4, RAPGEF2, MINDY4, TK2, KCNIP4, SECISBP2, SMARCA2, CTD-3193K9.1, EPS15, TNKS, GLIS3, AMY2B, MALT1, UBR4, ZNF558, MID1, IQSEC1, TRIM2, KLHL36,
NOTCH2, JMY, ANKRD10, PAN3, MKLN1, PPM1A, DIP2A, GLG1, KIRREL1, WDFY3, NR3C1, KMT2C, SNX21, AC006978.6, ELK4, ARHGEF11, AHNAK, SPG11, CPLANE1, HECTD1, LRP1, PLEKHM3, LNPK, CIC, SLC16A4,
CLCN4, SLC49A4, SMAD4, KLF11, ACOX2, PIK3R4, ABCB6, VPS13D, RASGEF1B, SESTD1, OSMR, EXOC6B, TMEM248, TULP4, DYRK1A, MTMR3, ZNF236, LRRK2, LRBA, KIAA1614, RNF139, TPCN2, FGF14, ZCCHC14, ESR1,
PLEC, SUMF1, TLR6, AACSP1, TTBK2, RBFOX2, ACAP2, NUDT16L2P, RALGAPA1, FAT4, TP53BP1, FKBP9, ANKRD12, INO80, DPYD, SPATA6, TDRD3, DDHD1, CENPC, RBM33, ANKMY1, FBXL17, UBR5, HIVEP2, BICC1,
HSPE1P26, UBE4A, SFRP4, NHLRC3, KIF27, GTF2IRD2B, ASH1L, SMAD6, PARP4, IFT70A, SP1, ARHGEF12, SNX9, SLC23A2, INSR, ZBTB44, HPS3, ZNF135, HIPK3, JAK1, GALNT12, PSD3, TMED10, C6orf89, GGNBP1,
BICRAL, DST, PCDHGA9, HSD3B7, PLCE1, DOP1A, PDE5A, RP11-147L13.7, DIS3L, DPYSL2, NPIPB4, CYP2U1, ALPK2, RETREG2, USP40, CROT, BNC2, SIK2, TBX18, SLC4A4, USP34, ADAM17, DPY19L1P2, ATL3, RBM43,
CYP1B1, DENND4C, ATG2B, SLC5A3, BRD10, MARCHF8, BMS1P2, SLC27A3, KRIT1, SYNE1, TARBP1, ZNF658, ZBTB37, EXOC4, EFCAB7, ZXDA, ESYT2, KIDINS220, SP3, LRRC37A16P, SNX13, SPIN1, RIMKLBP2, FBXL4, ZSCAN23,
SPPL2A, REV3L, NTN3, THUMPD3P1, RP4-682C21.2, BLTP1, KBTBD2, FBXO21, MAP3K4, TCP11L2, WDR35, CPNE3, ZNF354C, PTGR3, DMGDH, CDK13, WASF1P1, MSL2, INPP4A, ABHD2, CREBRF, ZYG11B, AC003080.4, NAB2, PCNX1,
ATP9A, DNAH1, SETX, ANKRD18EP, SLC9A5, PCDHGB7, ZNF33A, CCDC180, TENT2, RAP2A, IFT140, FAABTP, CSNK1A1, RIPK1, RALGAPA2, GCSAML, SGMS1, BMPR1A, FER, ATP8B2, BORCS5, METRNL, MDFIC, RP11-307P22.1, CFL1P1,
ARID1B, PCNX4, SPTBN1, MYO9A, ZBTB20, CYBRD1, CMYA5, NSMAF, GALNT1, KCTD18, RP11-289A15.1, TEX35, HAPSTR1, DOCK5, ADAMTS5, NR2C2, KIFAP3, TENT5A, ZNF148, TTC34, DMXL1, NHLRC2, RP11-50E11.2, CARF, ZC3H11A,
IRF2BP2, XRN1, SNRK, IARS1, ZNF573, CXXC5, REV1, MLH3, ZNF624, ID2, ASAP3, ERCC5, CLIP1, ARRDC3, PIKFYVE, ZNF808, SMAD7, CTB-133G6.1, CYP21A2, AC006499.7, ELF2, ZNF17, ARHGAP12, PALS2, SEC22C
